Organism: Homo sapiens
Source: miEAA, miRPathDB Reactome mature

microRNAs (9):
- hsa-miR-1268a
- hsa-miR-20a-5p
- hsa-miR-125b-1-3p
- hsa-miR-5007-5p
- hsa-miR-1268b
- hsa-miR-1204
- hsa-miR-143-3p
- hsa-miR-4700-3p
- hsa-miR-99a-5p

microRNA set: Sphingolipid de novo biosynthesis
